nicotinate-nucleotide diphosphorylase (carboxylating) activity
Gallus gallus, Gene Ontology annotations

Catalysis of the reaction: CO2 + diphosphate + nicotinate D-ribonucleotide = 5-phospho-alpha-D-ribose 1-diphosphate + 2 H+ + quinolinate.

Identifier: GO:0004514
Synonyms: nicotinate-nucleotide pyrophosphorylase (carboxylating) activity
Parent terms: is a pentosyltransferase activity
Aspect: molecular function
Evidence codes: IBA biological aspect of ancestor; IEA electronic annotation

Genes annotated directly (1):
- QPRT (quinolinate phosphoribosyltransferase): enables, IEA; IBA
